Organism: Mus musculus
Source: miEAA, miRWalk GO mature

microRNAs (1):
- mmu-miR-150-5p

microRNA set: GO0001763 morphogenesis of a branching structure
